Organism: Homo sapiens
Source: Probes & Drugs

Targets (4):
- HTT (huntingtin): biochemical pActivity 4.45
- TGR: biochemical pActivity 4.4
- ALDH1A1 (aldehyde dehydrogenase 1 family member A1): biochemical pActivity 4.4
- MAPT (microtubule associated protein tau): biochemical pActivity 4.45

Compound: PD233880
